Organism: Caenorhabditis elegans
Source: Gene Ontology annotations
Aspect: molecular function
Evidence codes: IBA biological aspect of ancestor; IDA direct assay; IEA electronic annotation; IMP mutant phenotype; ISM sequence model; ISS sequence or structural similarity; NAS non-traceable author statement; TAS traceable author statement

Genes annotated directly (9):
- sra-10: enables, TAS PMID:7585938; IEA
- egl-47: enables, ISS PMID:15456826
- srh-234: enables, ISS
- seb-3 (G_PROTEIN_RECEP_F2_4 domain-containing protein): enables, IEA; ISS PMID:22853648
- srsx-3 (G-protein coupled receptors family 1 profile domain-containing protein): enables, IEA; ISM PMID:15620651
- srbc-66: enables, IDA PMID:19797623; IBA
- odr-10: enables, ISM PMID:8601313
- frpr-18: enables, IMP PMID:15809090; IMP PMID:24533288; IEA; IBA
- srbc-64: enables, IDA PMID:19797623; IBA

Genes annotated directly: enables, IEA (424):
frpr-5, srx-86, C17H11.1, gnrr-6, srw-32, srx-36, nmur-1, srw-24, mgl-1, npr-7, str-114, C47E8.3, srsx-25, srw-7, srw-6, srw-8, srw-144, frpr-9, frpr-14, tkr-1, srx-33, Y40C5A.4, Y41D4B.24, dop-5, npr-4,
dop-6, srsx-39, srw-124, sra-31, srsx-38, sra-32, tag-89, srsx-22, npr-22, C54E10.3, srsx-31, daf-38, fbxa-199, F35H10.10, mgl-3, srx-4, srsx-30, F20A1.2, W05H5.1, npr-36, ZK813.5, srv-22, npr-41, srw-31, ser-7,
B0034.5, C50H11.13, aexr-3, srx-58, dcar-1, ZK418.7, Y55H10A.2, srx-1, srw-141, srx-56, srw-90, npr-10, sra-24, ser-5, ZK863.1, srw-83, srw-79, srv-26, dmsr-1, sra-27, dmsr-10, srsx-9, ZC196.9, M03F8.7, srsx-14,
ser-2, srsx-17, srsx-2, srsx-15, F56A11.4, F54E2.9, srx-66, srx-68, srw-59, srsx-21, aexr-2, srw-139, frpr-15, pdfr-1, dmsr-15, srx-26, srsx-27, srx-21, dmsr-13, srw-129, npr-12, frpr-19, npr-13, sra-17, srx-42,
srsx-24, srv-13, srx-64, srsx-13, npr-3, sra-22, srv-34, ntr-2, srv-30, dmsr-7, zzz-1, sprr-3, Y57A10C.8, srw-33, frpr-21, sro-1, frpr-2, ckr-2, srw-138, F13H6.5, srw-109, srw-51, sra-18, srw-15, dmsr-6,
srw-76, npr-19, frpr-7, srx-5, W10C4.1, srw-56, aex-2, srw-95, npr-27, srw-48, T11F9.1, ZK418.6, srw-54, srx-92, srw-17, npr-44, srw-29, daf-37, srw-34, srx-54, sra-2, sra-28, sra-33, tkr-2, sprr-1,
srw-22, srx-88, tkr-3, srw-41, srw-145, gar-3, srw-88, srsx-33, srx-12, srsx-19, C09F12.3, srv-27, F54E4.2, K03H6.1, srw-133, nmur-3, fmi-1, C24A8.6, srx-63, D1014.2, srsx-16, dmsr-3, srx-59, srw-9, srx-3,
srx-9, srw-113, srw-121, npr-21, srw-117, dop-2, srw-57, C39B10.1, C25F9.13, srw-118, srw-35, srsx-28, srw-69, srw-2, srw-94, srsx-11, srw-87, dmsr-5, frpr-10, srsx-6, sra-4, srsx-18, frpr-8, srw-39, srw-91,
srx-39, srw-71, srv-21, frpr-17, sra-3, srx-93, srw-38, npr-45, srx-87, sra-20, srw-55, R02D5.6, srx-90, srd-16, srsx-5, ador-1, sra-7, srw-127, srx-18, gnrr-2, srv-32, srw-82, sra-9, srxa-18, npr-43,
srw-66, sra-26, npr-8, srx-62, dmsr-4, dop-1, srw-120, sra-12, nmur-2, srb-18, srw-36, sqr-1, tyra-3, T22C8.1, srw-101, srsx-29, srw-3, srx-51, srw-84, ser-3, srx-67, gbb-1, srw-23, frpr-1, srx-47,
gnrr-3, srw-53, sprr-2, srw-4, srw-42, srw-98, srw-136, srv-25, egl-6, R11F4.2, AH9.4, gar-1, srv-28, sra-36, srsx-36, srw-134, npr-6, srw-130, npr-35, srw-13, srx-48, srv-24, trhr-1, srx-134, B0244.16,
ops-1, srw-61, ZC266.1, srb-19, srw-62, srxa-14, sra-21, F52D10.4, npr-1, glb-33, AH9.1, srx-7, bath-37, fshr-1, ser-6, srw-137, srw-103, srw-142, srx-73, dmsr-12, srw-99, sra-30, gnrr-7, dmsr-2, srsx-26,
srw-143, srsx-10, sra-34, Y37E11AL.1, srw-119, ZK1307.7, srw-19, lat-1, R07D5.2, dmsr-14, srx-6, srd-15, npr-5, srv-29, srb-16, srx-16, C04C3.6, C30G7.5, F57C9.6, srx-85, srw-16, srsx-37, gnrr-5, srw-67, C34B4.5,
srw-40, B0244.15, sra-29, srx-60, srsx-1, str-136, npr-32, srx-96, tyra-2, npr-39, dop-4, F49E11.2, srw-68, srx-34, T09E8.4, gar-2, srw-115, sra-14, dmsr-16, F38E1.6, F57B1.9, npr-40, T02D1.4, srw-123, srx-24,
srw-73, dmsr-11, R13H7.2, srw-100, K03H6.5, aexr-1, sra-23, sra-35, B0563.6, Y62H9A.10, C30A5.10, sra-1, srw-44, dmsr-9, F40A3.7, srw-14, srx-65, sra-6, srw-26, srw-102, srsx-32, srv-31, srw-43, srw-112, srxa-16,
srsx-35, gbb-2, srw-140, srx-38, mgl-2, srsy-1, srw-60, dhrr-1, srd-49, K01A12.3, dmsr-8, npr-14, sra-8, npr-11, srw-1, srd-11, F41H8.1, T27C5.10, C54D10.5, srw-63, ckr-1, srx-8, srsx-7, npr-38, srw-89,
srv-16, srw-97, ntr-1, B0244.17, Y40B10A.5, srx-50, srw-122, F57B1.1, npr-2, sra-13, octr-1, srsx-8, srsx-12, srx-13, srw-107, srw-21, lat-2, sra-25, srw-20, srxa-15, srw-111, gpr-158, srtx-1, sra-11

Genes annotated directly: enables, IEA; IBA (32):
gnrr-1, frpr-11, npr-31, F16C3.1, npr-24, frpr-12, npr-16, npr-30, npr-25, dop-3, npr-18, sphr-1, npr-17, npr-15, npr-20, F36D4.4, frpr-16, pcdr-1, npr-9, npr-42, gnrr-4, frpr-4, H09F14.1, npr-23, frpr-6,
frpr-3, npr-26, npr-34, npr-33, npr-29, ZK721.4, npr-28

Genes annotated directly: enables, IBA (30):
- srbc-79
- srbc-78
- srbc-81
- srbc-77
- srbc-62
- srbc-82
- srbc-54
- srbc-63
- F21C10.9 (N-acetyltransferase domain-containing protein)
- srbc-55
- srbc-51
- srbc-61
- C02F5.13 (TM2 domain-containing protein C02F5.13)
- srbc-59
- srbc-67
- srbc-60
- srbc-65
- srbc-84
- srbc-50
- Y66D12A.21 (TM2 domain-containing protein Y66D12A.21)
- srbc-71
- C41D11.9 (TM2 domain-containing protein C41D11.9)
- srbc-76
- srbc-83
- tpra-1 (Transmembrane protein adipocyte-associated 1 homolog)
- srbc-56
- Y19D10A.17
- srbc-58
- srbc-75
- srbc-70

Genes annotated directly: enables, IBA; IEA (5):
frpr-13 srbc-49 srbc-48 srbc-57 srbc-68

Complexes and other annotated entities (1):
- daf-37-daf-38 complex: enables, NAS PMID:22665789

Further genes annotated to more specific terms (180):
str-261 str-254 K05D4.9 str-89 Y6E2A.1 str-88 Y75B12B.10 str-165 str-154 str-169 str-93 str-256 str-200 str-257 str-255 str-163 C06B3.1 C34B4.3 str-140 F55D10.4 str-134 str-214 str-83 Y19D10A.1 str-160
W08G11.5 str-205 str-166 Y9C9A.5 str-206 K01A6.6 str-90 str-121 str-149 str-125 srw-11 str-153 str-247 str-246 srw-10 str-231 str-164 str-260 str-173 str-156 str-158 Y19D10A.2 str-81 str-115 str-79
str-262 str-258 F10A3.12 Y70C5A.4 str-161 str-249 str-196 str-92 str-148 str-119 str-145 str-139 str-96 str-226 npr-37 str-209 str-146 str-130 str-138 str-208 str-245 srw-108 str-198 srw-72 str-238
str-267 str-141 T26H8.4 T26H8.5 F59A1.15 str-230 str-118 str-243 str-175 str-106 str-144 str-207 str-129 str-162 srw-85 srw-135 str-150 str-182 str-172 str-225 C03H5.7 str-244 str-108 str-263 str-177
str-109 str-217 str-3 str-264 str-111 str-250 str-143 goa-1 R13H4.7 str-227 str-77 C55A1.1 str-185 str-240 str-188 str-236 str-170 C03H5.9 R10E8.5 str-120 str-97 str-159 str-193 str-86 str-124
str-268 str-221 srw-12 str-84 str-233 str-181 Y45G12C.10 str-151 str-112 str-211 str-190 str-123 str-82 str-222 str-187 str-87 str-204 str-94 str-252 T06C12.11 srx-97 C29F9.8 str-248 str-103 K10C9.4
str-85 str-228 str-113 str-253 str-116 srw-77 str-220 gtr-1 str-178 Y45G12C.6 str-232 str-1 str-229 str-135 str-174 str-78 F09C6.16 str-102 str-99 str-155 Y37H2C.4 str-171 str-131 str-180 str-168
str-2 str-101 M01G12.16 srx-43 str-199

GO term: G protein-coupled receptor activity
Combining with an extracellular signal and transmitting the signal across the membrane by activating an associated G-protein; promotes the exchange of GDP for GTP on the alpha subunit of a heterotrimeric G-protein complex.
Identifier: GO:0004930
Synonyms: G protein coupled receptor activity; G protein linked receptor activity; G-protein coupled receptor activity; G-protein linked receptor activity; GPCR activity; ligand-dependent GPCR activity
Parent terms: is a transmembrane signaling receptor activity
Child terms with annotated genes: G protein-coupled adenosine receptor activity (5); G protein-coupled GABA receptor activity (2); thyrotropin-releasing hormone receptor activity (2); G protein-coupled photoreceptor activity (5); G protein-coupled amine receptor activity (18); G protein-coupled peptide receptor activity (206); pheromone receptor activity (1); G protein-coupled olfactory receptor activity (160); G protein-coupled glutamate receptor activity (5); G protein-coupled neurotransmitter receptor activity (5); G protein-coupled receptor activity involved in regulation of postsynaptic membrane potential (2)
